# HP_DECREASED_NEUTROPHIL_OXIDATIVE_BURST

Organism: Homo sapiens
Source: MSigDB 2026.2.Hs, Human Phenotype Ontology

Decreased neutrophil oxidative burst. Abnormal decrease of neutrophil oxidative burst, commonly measured through oxidation of dihydrorhodamine (DHR) using flow cytometry or through nitroblue tetrazolium test (NBT) using optical microscopy, upon stimulation with phorbol-12-myristate-13-acetate (PMA), E. coli or other ligands. [https://orcid.org/0000-0002-0736-9199, PMID:27558335]

Members (11):
IKBKG, SPPL2A, CYBC1, LCP2, CYBB, RAC2, RNU6ATAC, NCF2, IRF8, NCF1, CYBA

Exact source: HP:0003203
